GO term: CA3 pyramidal cell dendrite
Species: Bos taurus
Database: Gene Ontology annotations
Description: A dendrite of a hippocampal CA3 pyramidal cell.
Identifier: GO:0097442
Parent terms: is a dendrite
Aspect: cellular component
Evidence codes: IEA electronic annotation

Genes annotated directly (1):
- MAP2 (microtubule associated protein 2): located in, IEA
